Organism: Caenorhabditis elegans
Source: Gene Ontology annotations
Aspect: biological process
Evidence codes: IBA biological aspect of ancestor; IMP mutant phenotype; ISS sequence or structural similarity

Genes annotated directly (4):
- csc-1 (Chromosome segregation and cytokinesis defective protein 1): involved in, IMP PMID:12707312
- hcp-4 (HoloCentric chromosome binding Protein): involved in, IMP PMID:11402064
- ska-1 (SKA complex subunit 1): involved in, ISS
- smo-1 (Small ubiquitin-related modifier): involved in, IMP PMID:25475837

Genes annotated directly: involved in, IBA (9):
- cpar-1 (Histone H3-like centromeric protein cpar-1)
- F20D6.9 (Histone H2A/H2B/H3 domain-containing protein)
- hcp-3 (Histone H3-like centromeric protein hcp-3)
- his-69 (Putative histone H3.3-like type 3)
- his-70 (Histone H3.3-like type 1)
- his-71 (Histone H3.3 type 1)
- his-72 (Histone H3.3 type 2)
- his-74 (Histone H3.3-like type 2)
- ZC155.2 (Histone H2A/H2B/H3 domain-containing protein)

Further genes annotated to more specific terms (5):
knl-1 ndc-80 hcp-6 him-10 rmd-1

GO term: mitotic metaphase chromosome alignment
A chromosome localization process whereby chromosomes are positioned in a specific order and orientation at the metaphase plate (spindle equator), during mitotic chromosome segregation. This alignment ensures that each daughter cell will receive the correct number of chromosomes during cell division.
Identifier: GO:0007080
Parent terms: is a metaphase chromosome alignment; is a mitotic cell cycle process; part of mitotic sister chromatid segregation
Child terms with annotated genes: attachment of mitotic spindle microtubules to kinetochore (6)
